Kinase: NEK4 (NIMA related kinase 4)
Species: Homo sapiens
Database: KEA3, STRING library
Content: functional partners from STRING

Associated proteins (312):
A1BG-AS1, AAK1, ABHD16B, AGBL2, AGBL3, AGBL5, AHI1, ALG8, ALMS1, ALS2, ANK3, ANKS3, APOBEC2, ARF4, ARMC3, ATF5, B9D1, BBS1, BBS2, BICD2, BORCS7, BRSK2, BTG4, BUB1, BUB1B,
BUB3, C4BPB, CACNA1C, CBY2, CC2D2A, CCDC18, CCDC42, CCDC68, CCDC92, CCNG2, CDC25B, CDC7, CDCA5, CDKL2, CDKL3, CEP104, CEP290, CHD4, CHIT1, CIMAP3, CKS2, CMIP, CNTLN, COA8, COG5,
CPSF4, CROCC, CSN2, CSNK1A1, CSNK1D, CSNK2B, CSPP1, CSTF2, CSTF2T, CTDSP2, CTNNA1, DDX6, DGKZ, DHFR, DIRAS1, DNAH10, DOK3, DRC1, DRC11, E2F1, E2F2, EEA1, EHBP1, EPS15L1, ESR1,
ESR2, EXOC3L2, FATE1, FGL1, GADD45G, GAK, GATAD2A, GLB1L, GLIS2, GLT8D1, GLYCTK, GNL3, GRK5, GRK6, GTF3A, H2BC26, HACD1, HAPLN4, HECTD4, HERC1, HERC2, HINFP, HIPK4, HLA-B, HLA-C,
HLA-E, HSPA4, IBTK, IFT172, IFT20, IFT52, IFT57, IFT88, INVS, IPMK, IQCB1, ITIH1, ITIH3, ITIH4, KATNA1, KATNB1, KIF19, KIF3A, KIF3B, KIN, KLF14, KLHL2, LAMTOR3, LCMT2, LRCH4,
LRRC45, LRRCC1, LZTFL1, MAGIX, MAP2K1, MAP2K2, MAP2K5, MAP3K9, MAP4K5, MAPK1, MAPK11, MAPK12, MAPK13, MAPK14, MAPK15, MAPK3, MAPK4, MAPK6, MAPK7, MAPKAPK3, MCM3, MCM9, MCTP1, MED12, MKNK1,
MKNK2, MPZL1, MRC1, MRM2, MUSTN1, MYO3A, MYO7A, NCK2, NEK1, NEK10, NEK11, NEK2, NEK3, NEK5, NEK6, NEK7, NEK8, NEK9, NGEF, NIT2, NPHP1, NPHP3, NPHP4, NT5C2, NT5DC2,
NUP205, NUP35, ODAD2, ORC1, OTOA, PABIR3, PAN2, PBRM1, PCDHGA8, PDAP1, PDK1, PDK2, PDK3, PDK4, PEAK1, PI4KA, PI4KB, PIK3CB, PIK3R4, PIP5K1B, PLK1, PLPP3, POGZ, POLQ, PPP1R12A,
PPP1R12B, PPP1R12C, PPP2CB, PRKAG1, PRKG2, PRKRIP1, RAB3IP, RAD21, RARS1, RARS2, RASL11B, RASSF1, RASSF8, RCBTB1, RCBTB2, RCC1, RCC1L, RCC2, RCCD1, ROR1, RPGR, RPGRIP1, RPGRIP1L, RSL1D1, RSPH14,
SASS6, SCOC, SDCCAG8, SEPTIN10, SERGEF, SFMBT1, SGK2, SH3GLB2, SLC25A4, SLC26A10P, SMARCAD1, SNAP91, SNRPD1, SP6, SPAG6, SPATA7, SPCS1, SPSB3, SSH1, SSRP1, STAB1, STIMATE, STMN1, STMN4, SUGT1,
SUPT16H, TAF1L, TCTN1, TCTN2, TECR, TENM4, TESK1, TEX14, TK2, TLK1, TLL1, TMEM218, TMEM237, TMEM256, TMEM67, TMEM79, TNK1, TNK2, TOP3B, TOP6BL, TRAF4, TRANK1, TRAPPC3, TSC22D2, TSKS,
TSLIG3C, TSPAN8, TSSK1B, TTC21B, TTLL4, TTLL8, TUBA3C, TUBB1, TXNDC15, TYW5, UCHL3, USP35, USP38, USP53, USP54, USP8, UTP14A, VRK1, WDR19, WHRN, WWTR1, ZBED3, ZFAND6, ZNF146, ZNF446,
ZNF468, ZNF540, ZNF546, ZNF664, ZNF780A, ZNF780B, ZNF791, ZNF850, ZNG1B, ZP1, ZPR1, ZZEF1
